Organism: Homo sapiens
Source: CellMarker 2.0
Tissue: Bone marrow
Condition: normal

Marker genes (2):
- CTSS (cathepsin S): experiment (PMID 35260165)
- CST3 (cystatin C): experiment (PMID 35260165)

Cell type: Immature neutrophil, Bone marrow
Cell Ontology: CL:0000776
Papers: Hematopoietic differentiation is characterized by a transient peak of entropy at a single-cell level. BMC biology 2022 (PMID 35260165)
